Neuropeptide Y receptor type 2 (NPY2R)
Therapeutic Target Database, clinical trial target

Gene: NPY2R
Synonyms: Y2 receptor; NPY2R; NPY2-R; NPY-Y2 receptor
Class: GPCR rhodopsin
Function: Receptor for neuropeptide Y andpeptide YY. The rank order of affinity of this receptor for pancreatic polypeptides is PYY > NPY > PYY (3-36) > NPY (2-36) > [Ile-31, Gln-34] PP > [Leu- 31, Pro-34] NPY > PP, [Pro-34] PYY and NPY free acid.

Drugs by highest clinical status
Phase 2: NEUROPEPTIDE-Y (inhibitor)
Discontinued in Phase 2: PYY3-36 (agonist); TM30338 (modulator)
Discontinued in Phase 1: AC-162352 (agonist)
Preclinical: BMS-192548 (antagonist); CIN-110
Investigative: JNJ-5207787 (antagonist); AcNPY(25-36) (inhibitor); BIIE0246 (antagonist); AcPYY(25-36) (inhibitor); PD-4048 (agonist); AcPYY(26-36) (inhibitor); PYY(25-36) (inhibitor); PEGylated PYY-3-36 (modulator); AcPYY(22-36) (inhibitor); LRHYLNLLTRQRY-NH2 (inhibitor); PYY(22-36) (inhibitor); H-[Trp-Arg-Nva-Arg-Tyr]3-NH2 (inhibitor); Sub[-Trp-Arg-Nva-Arg-Tyr-NH2]2 (inhibitor); Pim[-Trp-Arg-Nva-Arg-Tyr-NH2]2 (inhibitor); Sub[-Tyr-Arg-Leu-Arg-Tyr-NH2]2 (inhibitor); H-[Trp-Arg-Nva-Arg-Tyr]2-NH2 (inhibitor); Adp[-Trp-Arg-Nva-Arg-Tyr-NH2]2 (inhibitor)
